# bubble DNA binding

Organism: Nakaseomyces glabratus CBS 138
Source: Gene Ontology annotations
Aspect: molecular function
Evidence codes: IEA electronic annotation

Binding to DNA segment that contains a bubble. A bubble occurs when DNA contains a region of unpaired, single-stranded DNA flanked on both sides by regions of paired, double-stranded DNA.

Genes annotated directly (2):
- CAGL0H01243g: enables, IEA
- RTF1 (RNA polymerase-associated protein): enables, IEA

Identifier: GO:0000405
Parent terms: is a DNA secondary structure binding
